microRNA set: GGAGGAA
Species: Homo sapiens
Database: miEAA, miRBase Seed family mature

microRNAs (1):
hsa-miR-766-5p
